GOBP_ENDOTHELIUM_DEVELOPMENT
Homo sapiens, MSigDB 2026.2.Hs, GO biological process

endothelium development

Exact source: GO:0003158

Members (130):
- ACVR1 (activin A receptor type 1)
- ACVR2B (activin A receptor type 2B)
- ACVRL1 (activin A receptor like type 1)
- ADAMTS12 (ADAM metallopeptidase with thrombospondin type 1 motif 12)
- ADD1 (adducin 1)
- AFDN (afadin, adherens junction formation factor)
- AMOTL2 (angiomotin like 2)
- APOLD1 (apolipoprotein L domain containing 1)
- ATOH8 (atonal bHLH transcription factor 8)
- BMP4 (bone morphogenetic protein 4)
- BMP6 (bone morphogenetic protein 6)
- BMPR2 (bone morphogenetic protein receptor type 2)
- BSG (basigin (Ok blood group))
- BTG1 (BTG anti-proliferation factor 1)
- CCM2 (CCM2 scaffold protein)
- CD34 (CD34 molecule)
- CDH5 (cadherin 5)
- CEACAM1 (CEA cell adhesion molecule 1)
- CLDN1 (claudin 1)
- CLDN3 (claudin 3)
- CLDN5 (claudin 5)
- COL18A1 (collagen type XVIII alpha 1 chain)
- CSNK2B (casein kinase 2 beta)
- CTNNB1 (catenin beta 1)
- CUL3 (cullin 3)
- CXCL10 (C-X-C motif chemokine ligand 10)
- DLL1 (delta like canonical Notch ligand 1)
- DLL4 (delta like canonical Notch ligand 4)
- DSG2 (desmoglein 2)
- DSP (desmoplakin)
- EDF1 (endothelial differentiation related factor 1)
- EDN1 (endothelin 1)
- EDNRA (endothelin receptor type A)
- EHF (ETS homologous factor)
- EZR (ezrin)
- F11R (F11 receptor)
- F2RL1 (F2R like trypsin receptor 1)
- FBN1 (fibrillin 1)
- FGF1 (fibroblast growth factor 1)
- FOXJ2 (forkhead box J2)
- FOXP1 (forkhead box P1)
- FOXP3 (forkhead box P3)
- FSTL1 (follistatin like 1)
- GDF2 (growth differentiation factor 2)
- GJA5 (gap junction protein alpha 5)
- GSTM3 (glutathione S-transferase mu 3)
- HEY1 (hes related family bHLH transcription factor with YRPW motif 1)
- HEY2 (hes related family bHLH transcription factor with YRPW motif 2)
- HPSE (heparanase)
- ICAM1 (intercellular adhesion molecule 1)
- IKBKB (inhibitor of nuclear factor kappa B kinase subunit beta)
- IL1B (interleukin 1 beta)
- ITGAX (integrin subunit alpha X)
- JAG1 (jagged canonical Notch ligand 1)
- KCTD10 (potassium channel tetramerization domain containing 10)
- KDM6B (lysine demethylase 6B)
- KDR (kinase insert domain receptor)
- KRIT1 (KRIT1 ankyrin repeat containing)
- LCN2 (lipocalin 2)
- MAGI1 (membrane associated guanylate kinase, WW and PDZ domain containing 1)
- MARVELD2 (MARVEL domain containing 2)
- MESP1 (mesoderm posterior bHLH transcription factor 1)
- MET (MET proto-oncogene, receptor tyrosine kinase)
- MIR1-1 (microRNA 1-1)
- MIR10A (microRNA 10a)
- MIR150 (microRNA 150)
- MIR181A2 (microRNA 181a-2)
- MIR181B1 (microRNA 181b-1)
- MIR199B (microRNA 199b)
- MIR200C (microRNA 200c)
- MIR21 (microRNA 21)
- MIR34A (microRNA 34a)
- MIR495 (microRNA 495)
- MIR99B (microRNA 99b)
- MSN (moesin)
- MYADM (myeloid associated differentiation marker)
- NOTCH1 (notch receptor 1)
- NOTCH4 (notch receptor 4)
- NR2F2 (nuclear receptor subfamily 2 group F member 2)
- NRG1 (neuregulin 1)
- NRP1 (neuropilin 1)
- PDCD10 (programmed cell death 10)
- PDE2A (phosphodiesterase 2A)
- PDE4D (phosphodiesterase 4D)
- PDPN (podoplanin)
- PECAM1 (platelet and endothelial cell adhesion molecule 1)
- PLCB1 (phospholipase C beta 1)
- PPP1R16B (protein phosphatase 1 regulatory subunit 16B)
- PRKD2 (protein kinase D2)
- PROC (protein C, inactivator of coagulation factors Va and VIIIa)
- PROX1 (prospero homeobox 1)
- PROX2 (prospero homeobox 2)
- RAP1A (RAP1A, member of RAS oncogene family)
- RAP1B (RAP1B, member of RAS oncogene family)
- RAP1BL (RAP1B like (pseudogene))
- RAP2C (RAP2C, member of RAS oncogene family)
- RAPGEF1 (Rap guanine nucleotide exchange factor 1)
- RAPGEF2 (Rap guanine nucleotide exchange factor 2)
- RAPGEF3 (Rap guanine nucleotide exchange factor 3)
- RBPJ (recombination signal binding protein for immunoglobulin kappa J region)
- RDX (radixin)
- RHOA (ras homolog family member A)
- RHOB (ras homolog family member B)
- ROBO4 (roundabout guidance receptor 4)
- ROCK1 (Rho associated coiled-coil containing protein kinase 1)
- ROCK2 (Rho associated coiled-coil containing protein kinase 2)
- S1PR1 (sphingosine-1-phosphate receptor 1)
- S1PR2 (sphingosine-1-phosphate receptor 2)
- S1PR3 (sphingosine-1-phosphate receptor 3)
- SCUBE1 (signal peptide, CUB domain and EGF like domain containing 1)
- SETSIP (SET like protein)
- SMAD4 (SMAD family member 4)
- SOX17 (SRY-box transcription factor 17)
- SOX18 (SRY-box transcription factor 18)
- SPRY1 (sprouty RTK signaling antagonist 1)
- SPTBN4 (spectrin beta, non-erythrocytic 4)
- STARD13 (StAR related lipid transfer domain containing 13)
- STC1 (stanniocalcin 1)
- TIE1 (tyrosine kinase with immunoglobulin like and EGF like domains 1)
- TJP1 (tight junction protein 1)
- TJP2 (tight junction protein 2)
- TJP3 (tight junction protein 3)
- TMEM100 (transmembrane protein 100)
- TNF (tumor necrosis factor)
- TNFRSF1A (TNF receptor superfamily member 1A)
- VCL (vinculin)
- VEGFA (vascular endothelial growth factor A)
- VEZF1 (vascular endothelial zinc finger 1)
- ZDHHC21 (zDHHC palmitoyltransferase 21)
- ZEB1 (zinc finger E-box binding homeobox 1)
